Gene list: response to amino acid (GO:0043200)
Species: Caenorhabditis elegans
Database: WormEnrichr library GO Biological Process AutoRIF Predicted zscore
Set type: genes predicted for the term from their co-expression with genes already linked to it

Genes (200):
abts-3, acr-5, acr-6, acy-2, aex-3, ags-3, amt-3, apt-9, arcp-1, arrd-6, baz-2, bug-1, C03H5.6, C05E11.3, C29H12.6, cab-1, cah-2, cah-6, cdka-1, cest-19, cha-1, che-12, ckk-1, ckr-2, cla-1,
clh-2, cls-3, cmk-1, cpna-5, daf-1, daf-19, daf-4, daf-5, dgk-3, dgk-5, DH11.5, dip-2, dmsr-8, dop-2, dop-5, dpy-21, dsh-1, egl-2, egl-30, epc-1, exp-1, exp-2, F09E5.12, F10E7.9, F21C10.3,
F26F12.3, F28E10.1, F33G12.6, F37A4.6, F38B7.3, F54G2.1, F57C7.4, F58D5.5, fmil-1, frm-8, gar-2, glb-24, glc-3, glr-5, gpr-158, grk-1, H10D18.1, ida-1, ilcr-1, inpp-1, jip-1, jmjd-2, jnk-1, K09F5.6, kcnl-1,
kcnl-3, kvs-2, kvs-3, ldb-1, let-526, lgc-31, lgc-38, lgc-39, lin-59, lit-1, lron-6, M02E1.1, M03C11.1, madd-4, mapk-15, marc-5, mbk-2, mec-4, mfsd-6, mgl-3, mig-38, miz-1, mpz-1, nca-2, ncx-4,
nhl-3, nhr-1, nhr-20, nhr-4, nhr-88, nlr-1, npr-14, npr-18, npr-2, npr-3, nrsn-1, nrx-1, nsy-1, olrn-1, pac-1, pde-1, pde-3, pghm-1, pll-1, pmk-2, prhg-1, ptl-1, ptp-1, ptp-3, qui-1,
R04E5.8, R06C1.6, R11D1.7, R13H7.2, rbf-1, rga-6, rgs-1, rgs-6, rpi-2, sad-1, seb-3, ser-2, ser-3, shk-1, shw-1, sipa-1, sma-9, snn-1, snt-4, sol-1, sphr-1, sre-23, srsy-2, sto-2, str-38,
sul-2, sulp-1, syd-1, T04C9.1, T06G6.3, T10B5.4, T13A10.2, T28D6.4, T28D6.5, tag-180, tbc-18, tbc-8, tent-5, tmem-132, toe-4, tol-1, trk-1, tsp-7, twk-13, twk-17, twk-2, tyra-3, unc-10, unc-103, unc-14,
unc-18, unc-2, unc-25, unc-26, unc-41, unc-73, unc-77, unc-79, unc-80, VM106R.1, W03G11.4, W05H12.1, wdfy-3, Y106G6G.2, Y43F8C.3, Y52B11A.4, Y53F4B.12, Y54G2A.26, Y64G10A.7, Y73F8A.5, zag-1, ZC581.9, zfh-2, zfp-1, ZK1307.7
